Organism: Homo sapiens
Source: MSigDB 2026.2.Hs, GO biological process

Members (40):
- APOA4 (apolipoprotein A4)
- APOD (apolipoprotein D)
- CERS2 (ceramide synthase 2)
- CNTF (ciliary neurotrophic factor)
- CSPG5 (chondroitin sulfate proteoglycan 5)
- CTNNA1 (catenin alpha 1)
- DAG1 (dystroglycan 1)
- DHFR (dihydrofolate reductase)
- DHFRP1 (dihydrofolate reductase pseudogene 1)
- EPHA4 (EPH receptor A4)
- FIGNL2 (fidgetin like 2)
- FOLR1 (folate receptor alpha)
- GRN (granulin precursor)
- INPP5F (inositol polyphosphate-5-phosphatase F)
- ISL1 (ISL LIM homeobox 1)
- JAK2 (Janus kinase 2)
- KIAA0319 (KIAA0319)
- KREMEN1 (kringle containing transmembrane protein 1)
- MAP1B (microtubule associated protein 1B)
- MAPK8IP3 (mitogen-activated protein kinase 8 interacting protein 3)
- MIR221 (microRNA 221)
- MIR222 (microRNA 222)
- MIR431 (microRNA 431)
- MMP2 (matrix metallopeptidase 2)
- MTR (5-methyltetrahydrofolate-homocysteine methyltransferase)
- NREP (neuronal regeneration related protein)
- OMG (oligodendrocyte myelin glycoprotein)
- PTN (pleiotrophin)
- PTPRS (protein tyrosine phosphatase receptor type S)
- PUM2 (pumilio RNA binding family member 2)
- RGMA (repulsive guidance molecule BMP co-receptor a)
- RTCA (RNA 3'-terminal phosphate cyclase)
- RTN4R (reticulon 4 receptor)
- RTN4RL1 (reticulon 4 receptor like 1)
- RTN4RL2 (reticulon 4 receptor like 2)
- SCARF1 (scavenger receptor class F member 1)
- SPP1 (secreted phosphoprotein 1)
- STK24 (serine/threonine kinase 24)
- THY1 (Thy-1 cell surface antigen)
- TSPO (translocator protein)

Gene set: GOBP_NEURON_PROJECTION_REGENERATION
neuron projection regeneration
Exact source: GO:0031102
